GO term: nicotinamide-nucleotide adenylyltransferase activity
Species: Caenorhabditis elegans
Database: Gene Ontology annotations
Description: Catalysis of the reaction: beta-nicotinamide D-ribonucleotide + ATP + H+ = diphosphate + NAD+.
Identifier: GO:0000309
Synonyms: ATP:nicotinamide-nucleotide adenylyltransferase activity
Parent terms: is a adenylyltransferase activity
Aspect: molecular function
Evidence codes: IBA biological aspect of ancestor; IEA electronic annotation; ISS sequence or structural similarity

Genes annotated directly (2):
- nmat-2 (Nicotinamide/nicotinic acid mononucleotide adenylyltransferase 2): enables, IEA; ISS; IBA
- nmat-1 (Nicotinamide-nucleotide adenylyltransferase): enables, IEA; IBA
